# protein import into nucleus

Organism: Sus scrofa
Source: Gene Ontology annotations
Aspect: biological process
Evidence codes: IBA biological aspect of ancestor; IEA electronic annotation; ISS sequence or structural similarity

The directed movement of a protein from the cytoplasm to the nucleus.

Genes annotated directly (2):
- STAT3 (signal transducer and activator of transcription 3): involved in, ISS
- AKIRIN2 (akirin 2): involved in, ISS

Genes annotated directly: involved in, IBA (28):
- A0A8W4F7V8
- A0A8W4FF30
- A0A8W4FJ50
- A0A8W4FRL2
- F1SRM6
- FAM53A (family with sequence similarity 53 member A)
- FAM53B (family with sequence similarity 53 member B)
- FAM53C (family with sequence similarity 53 member C)
- IPO11 (importin 11)
- IPO8 (importin 8)
- LOC110258677
- NPAP1 (nuclear pore associated protein 1)
- NUP107 (nucleoporin 107)
- NUP133 (nucleoporin 133)
- NUP153 (nucleoporin 153)
- NUP155 (nucleoporin 155)
- NUP160 (nucleoporin 160)
- NUP214 (nucleoporin 214)
- NUP50 (nucleoporin 50)
- NUP62 (nucleoporin 62)
- NUP85 (nucleoporin 85)
- NUP88 (nucleoporin 88)
- NUP93 (nucleoporin 93)
- NUP98 (nucleoporin 98 and 96 precursor)
- POM121C (POM121 transmembrane nucleoporin C)
- RPAIN (RPA interacting protein)
- SEC13 (SEC13 homolog, nuclear pore and COPII coat complex component)
- SPRN (shadow of prion protein)

Genes annotated directly: involved in, IEA (25):
STK3, KPNA5, KPNA6, BCL3, KPNA1, GPN1, SNUPN, NOTCH1, APPL2, SIRT6, TERT, MMP12, TPR, E2F3, TMCO6, RAN, KPNA3, SQSTM1, ATF2, EIF4ENIF1, KPNA7, KPNA2, KPNA4, STK4, NPM1

Genes annotated directly: involved in, IBA; IEA (9):
HIKESHI, IPO13, IPO9, NUP188, NUTF2, PRICKLE1, PTTG1IP, TENT4B, TNPO3

Genes annotated directly: involved in, IEA; IBA (6):
- IPO5 (importin 5)
- TNPO1 (transportin 1)
- KPNB1 (karyopherin subunit beta 1)
- TNPO2 (transportin 2)
- RANBP6 (RAN binding protein 6)
- IPO4 (importin 4)

Further genes annotated to more specific terms (2):
NUP35, RGPD4

Identifier: GO:0006606
Synonyms: establishment of protein localization to nucleus; protein import into cell nucleus; protein nucleus import; protein transport from cytoplasm to nucleus
Parent terms: is a intracellular protein transport; is a protein localization to nucleus; is a import into nucleus; is a establishment of protein localization to organelle
Child terms with annotated genes: NLS-bearing protein import into nucleus (9); ribosomal protein import into nucleus (2)
